# tail cyst cell

Organism: Drosophila melanogaster
Source: Alliance of Genome Resources curated wild-type expression

The member of a cyst cell pair that envelopes the tail of a developing spermatid. During spermatid elongation, tail cyst cells become very long and thin as they extend to cover the growing sperm flagellum.

Genes expressed here (2):
- elfless (elfless): (adult stage, in situ reporter) PMID:19077536
- Nep2 (Neprilysin 2): (adult stage, immunohistochemistry) PMID:15554877; (spermatogenesis, immunohistochemistry) PMID:15554877; 2 more

Identifier: FBbt:00057010
Parent terms: is a spermatid cyst cell
